Transcription factor: ZNF568 (zinc finger protein 568)
Species: Homo sapiens
Database: ChEA3 tissue library, pancreas
Content: genes co-expressed with the factor in samples of this tissue

Co-expressed genes (300):
PRDM5, WDR17, POM121L14P, RP11-430C7.2, ZNF91, FNIP1, ADH5P3, RP11-225N10.3, RP1-319M7.2, GABRA6, MAPK6P2, ZFRP1, AC013474.4, ATP5PBP1, BEND3P2, UBE2CP1, RP11-203L2.3, YBX1P3, THUMPD1, CTB-88F18.2, SLC10A1, FKBP4P6, RP4-814D15.1, RPL21P109, RP11-47G4.1,
ZNF638, KLHL28, RGPD8, PALM2AKAP2, RNASE8, ZNF735, FCF1P5, GPATCH11P1, CTB-50E14.5, PTTG1P1, RP11-760D2.13, PDXDC2P, ST13P16, RPL23AP50, SLC25A6P3, AL356289.1, GPR137C, RP3-472M2.2, CTD-2119L1.1, RP11-182N22.7, PIGPP2, RP11-57B24.2, RP11-791G16.4, RP11-58H15.3, BNIP3P25,
RP11-101E19.8, RP13-346H10.2, RP11-10F11.2, RP11-1082L8.1, RP5-837M10.1, RP5-1053E7.3, BTBD10P2, RP11-162I7.2, RP11-32B5.2, SPHAR, AC013429.4, HCRTR1, SLC25A15P2, ZNF736P5Y, RP11-317B3.2, ELK2BP, PIGPP3, RP11-214J9.1, RP11-760D2.4, RPL21P47, RP11-953B20.2, RP4-607J2.1, ZNF736P6Y, RPL23AP78, OR10AE1P,
RP11-341D18.6, RP11-959F10.5, ZNF725P, IL2, RP11-293D9.2, RPL21P129, RP1-281H8.3, GRAMD4P7, NIFKP2, RP11-73M18.11, RP11-665C16.1, RPL21P75, SLC9C1, CHCHD3P3, FAM8A3P, RP11-361A23.2, ZNF479, CTD-2015H6.2, RP11-88E18.1, ZNF430, CNOT7P2, ZNF721, HIGD1AP14, EFCAB10, CTB-1I21.2,
ZNF708, ZNF461, SMARCE1P2, LARP1P1, VPS26AP1, KLHL2P1, RP1-101G11.2, RP11-557F20.2, STPG2, ST13P15, CLIC1P1, ADH5P2, METTL15P3, AC002069.6, ZNF679, FAM220BP, RP1-102G20.4, RP11-136C24.1, TMEM232, RPS4XP18, CTD-2272G21.2, ZNF141, RP11-58A17.2, AC002519.6, CTD-3018O17.6,
RPL21P106, RP11-274J15.2, RP11-175B9.3, ADAM7, TMED11P, RP11-569A2.2, GGTLC2, RP11-629O4.1, CTC-250P20.1, NPM1P32, RP11-813P10.2, PRELID3BP10, SLC2A3P4, MAGOH2P, ST13P21, ZNF728, TPT1P14, CTD-2122P11.1, PHF2P2, ZNF799, TLK1P1, AC027612.1, ZNF595, RP11-56H16.1, RP11-325E14.2,
EGFEM1P, RP11-81H14.3, MSTN, ST13P10, RP3-509I19.1, GAPDHP76, CDC42P5, XXBAC-B562F10.12, HERC2P10, PDE7B, RP11-112N19.1, RP11-372K20.1, RGPD4, KRASP1, GLULP4, RP3-399J4.1, RP4-792G4.3, RP11-454P7.1, RPL23AP87, ZYG11B, RP11-536C10.12, RP5-1021I20.4, RP11-641A6.5, RPS26P3, CTD-2571L23.9,
RP11-420A21.1, HNRNPA1P7, RAP1AP, SPATA2P1, RP5-933K21.2, POU4F2, CYCSP23, RP3-355L5.3, MTCYBP14, PDLIM1P1, RPL23AP18, RPL21P66, RPL21P136, RPL21P110, RALGAPA1, CDC42P2, RAP1BP3, RP11-177C12.4, GDI2P1, IPO7P1, ZNF43, SPATA31G1, ENPP7P12, CTAGE15, ST13P13,
RPL21P103, HNRNPA1P66, RP11-136C24.3, RPL7P45, RP11-536C10.1, RP11-19G24.1, BTBD10P1, RP11-117N2.2, ACSM6, RPS27AP2, RPL23AP73, RPL23AP31, HNRNPA1P57, AC010412.1, AC022405.1, ZNF626, MTND2P32, TRDMT1, SF3A3P1, RP11-365D23.4, RPL21P126, RP11-204C16.4, VDAC2P1, PCDHGC5, RP11-73B8.1,
AC006445.7, AC073610.5, RPL21P43, RP11-484L7.1, CTAGE14P, ADGRE4P, RPL23AP95, TOMM20P1, RP11-566K19.8, YWHAZP7, CTD-2285G11.1, RPL21P71, ICE1, RPL23AP52, RP11-62E14.2, RPL7P25, CTD-2116N17.1, EEF1A1P5, RPL29P33, ACTG1P18, RP11-432B6.3, ADH5P4, C10orf105, RP11-11C20.1, LINS1,
ST13P19, BCLAF1P2, TTC23L, RP11-423F24.3, MTND1P32, CROCCP5, CHD9, ZNF678, RPL29P22, RP11-340I6.6, RPS7P15, ZNF737, C10orf71, RP11-444J21.2, CCDC172, RBMXP1, KATNAL1, CCSER1, RPS6P22, SAMD7, RPL35P9, RP11-539G18.1, RNF139, NPM1P10, RP11-557J10.3,
ZNF429, HSPD1P8, H2BP1, ZNF805, ZNF493, CTD-2501B8.1, PTPN4, CHCHD3P1, RAB21, RPL21P134, RPS26P47, ST13P20, ZNF676, USH2A, RP11-355K23B.1, HNRNPCP10, NLRP9, RSU1P2, KRT8P28, RP11-10G15.4, RPL21P42, THAP12P9, RP11-9D8.1, NPM1P27, CYP4F60P
